Organism: Homo sapiens
Source: DSigDB
Evidence: text mining of abstracts

Genes named with it (30):
- LDHA (lactate dehydrogenase A): PMID 22705593, 24886082, 20435108, 20826133, 21571509, 22025878
- SLC7A1 (solute carrier family 7 member 1): PMID 23036870, 20171736, 20648641, 21354300, 23584637, 24912031
- ROS1 (ROS proto-oncogene 1, receptor tyrosine kinase): PMID 21365751, 24848642, 23023382, 20026372, 20971185, 20170646
- GCLM (glutamate-cysteine ligase modifier subunit): PMID 21145387, 21672600, 24978607, 20482862, 23986968, 24742380
- GPX1 (glutathione peroxidase 1): PMID 21748272, 20648641, 22532987, 20550428, 23796245, 21863062
- PDXP (pyridoxal phosphatase): PMID 23164639, 23164639, 23164639, 23164639, 23118946, 20932822
- BTF3P11 (basic transcription factor 3 pseudogene 11): PMID 23756197, 22198266, 22198266, 22198266, 22977247, 22977247
- NLRP1 (NLR family pyrin domain containing 1): PMID 20332020, 22665164, 23023382, 20198316, 20417267, 21844013
- RHO (rhodopsin): PMID 22154405, 20950337, 20238036, 23811559, 22440165, 20435596
- ATP8A2 (ATPase phospholipid transporting 8A2): PMID 23723325, 24557015, 22558435, 21812070, 24273738
- ABCC2 (ATP binding cassette subfamily C member 2): PMID 22330094, 22330094, 20683964, 20683964, 20683964
- SLC26A1 (solute carrier family 26 member 1): PMID 21989390, 21989390, 20079720, 20732396, 20732396, 20932822
- TNF (tumor necrosis factor): PMID 22196271, 21744422, 22387200, 23271497, 23271497, 24583398
- TXN (thioredoxin): PMID 22198266, 22684917, 20950337, 20950337, 23946468, 20238036
- POLD4 (DNA polymerase delta 4, accessory subunit): PMID 20211246, 21860593, 20206230, 20013880, 20625996, 22146149
- MPO (myeloperoxidase): PMID 20974699, 22300897, 22266922, 23164639, 23606578, 22086537
- CDT1 (chromatin licensing and DNA replication factor 1): PMID 22863924, 23723325, 21595915, 21595915, 24403508
- REXO1L1P (REXO1 like 1, pseudogene): PMID 22151036, 20619891, 24096131, 20648641, 22198266, 21595915
- DECR1 (2,4-dienoyl-CoA reductase 1): PMID 20399533, 22977247, 24742380, 20705415, 23834930, 20036733
- BCL2 (BCL2 apoptosis regulator): PMID 23338718, 20886415, 20100472, 24428916, 24376844
- ABCA1 (ATP binding cassette subfamily A member 1): PMID 20164681, 21283807, 20211246, 20706550, 20206230, 21319226
- HEBP1 (heme binding protein 1): PMID 23580430, 23573869, 20437093, 21971136, 22676582, 22387200
- TP53 (tumor protein p53): PMID 20886415, 24160177, 19725096, 22607092, 20036733, 22982566
- HMOX1 (heme oxygenase 1): PMID 21971136, 24038022, 23811559, 21989390, 21989390, 20888885
- PRDX2 (peroxiredoxin 2): PMID 21338917, 22151036, 21751261, 21593187, 19725096, 23834930
- NPHS1 (NPHS1 adhesion molecule, nephrin): PMID 21689549, 21590811, 20466942, 20706550, 20858898, 20007406
- MAPK3 (mitogen-activated protein kinase 3): PMID 21971136, 22676582, 22676582, 20206230, 21744422, 21363890
- RNASEH2A (ribonuclease H2 subunit A): PMID 24038022, 20013880, 20013880, 20013880, 21319226, 22146149
- CASP3 (caspase 3): PMID 24573671, 23269626, 23089480, 24064712, 20886415, 23545271
- CYP2C8 (cytochrome P450 family 2 subfamily C member 8): PMID 24929095, 23669278, 20079720, 20388857, 20388857, 24273738

Compound: BUTHIONINE SULFOXIMINE
